Organism: Mus musculus
Source: MSigDB 2026.2.Mm, Mammalian Phenotype Ontology

Members (13):
- Adh1 (alcohol dehydrogenase 1 (class I))
- Adh7 (alcohol dehydrogenase 7 (class IV), mu or sigma polypeptide)
- Aldh1a2 (aldehyde dehydrogenase family 1, subfamily A2)
- Cyp26b1 (cytochrome P450, family 26, subfamily b, polypeptide 1)
- Dhrs3 (dehydrogenase/reductase 3)
- Lrat (lecithin-retinol acyltransferase (phosphatidylcholine-retinol-O-acyltransferase))
- Plin2 (perilipin 2)
- Rbp1 (retinol binding protein 1, cellular)
- Rdh10 (retinol dehydrogenase 10 (all-trans))
- Retsat (retinol saturase (all trans retinol 13,14 reductase))
- Rpe65 (retinal pigment epithelium 65)
- Stra6 (stimulated by retinoic acid gene 6)
- Ttr (transthyretin)

Gene list: MP_ABNORMAL_VITAMIN_OR_VITAMIN_COFACTOR_METABOLISM
any anomaly in the chemical reactions and pathways involving a vitamin or cofactor, including metabolic, catabolic and biosynthetic processes
Exact source: MP:0013274
